Pathway: Mannose metabolism
Species: Rattus norvegicus
Database: PANTHER Pathway, Enrichment Map gene sets
Identifier: P02752
Note: members projected from human orthologs

Genes (6):
- Mpi (mannose phosphate isomerase)
- Gmds (GDP-mannose 4, 6-dehydratase)
- Gmppa (GDP-mannose pyrophosphorylase A)
- Pmm1 (phosphomannomutase 1)
- Pmm2 (phosphomannomutase 2)
- Gmppb (GDP-mannose pyrophosphorylase B)
